# HuR (ELAVL1) binds and stabilizes mRNA

Organism: Homo sapiens
Source: Harmonizome dataset Reactome Pathways 2024
Set type: pathway
Association: protein-pathway associations from curated pathways
Measurement: association by literature curation

Genes (10):
ANP32A ELAVL1 ENPP2 GPRC5A NUP214 PRKCA PRKCD SET TNFSF13 XPO1

Link: https://reactome.org/PathwayBrowser/#/R-HSA-450520
